Organism: Caenorhabditis elegans
Source: Alliance of Genome Resources disease annotations
Evidence codes: IEA electronic annotation

Associated genes (1):
- tdpo-1 (Tyrosyl-DNA phosphodiesterase 1;UBC core domain-containing protein;putative tyrosyl-DNA phosphodiesterase): implicated via orthology, IEA based on TDP1 (Hsa), TDP1 (Sce), Tdp1 (Dme), Tdp1 (Mmu)

Disease: spinocerebellar ataxia with axonal neuropathy 1
A nervous system disease characterized by autosomal recessive inheritance of spinocerebellar ataxia and peripheral neuropathy that has material basis in homozygosity for a mutation in the TDP1 gene on chromosome 14q32.11.
Identifier: DOID:0090115
Synonyms: autosomal recessive spinocerebellar ataxia with axonal neuropathy 1; SCAN1; spinocerebellar ataxia type 1 with axonal neuropathy; TDP1-RELATED CONDITION
Parent terms: is a Autosomal Recessive Spinocerebellar Ataxia with Axonal Neuropathy
